# Full mesenchymal cell, Kidney

Organism: Homo sapiens
Source: CellMarker 2.0
Tissue: Kidney
Condition: normal

Marker genes (1):
- vimentin: experiment (PMID 32167213)

Papers: Microvasculature partial endothelial mesenchymal transition in early posttransplant biopsy with acute tubular necrosis identifies poor recovery renal allografts. American journal of transplantation : official journal of the American Society of 2020 (PMID 32167213)
